Organism: Caenorhabditis elegans
Source: Gene Ontology annotations
Aspect: cellular component
Evidence codes: IMP mutant phenotype

Genes annotated directly (1):
- bbln-1 (Bublin coiled-coil protein): located in, IMP PMID:33857431

GO term: subapical part of cell
The region of a polarized cell that is just below the apical region. For example, in a polarized epithelial cell, the apical region has an exposed surface and lies opposite to the basal lamina that separates the epithelium from other tissue so the subapical region is further from the exposed surface and closer to the basal lamina.
Identifier: GO:0120219
Synonyms: subapical region of cell
Parent terms: is a cellular anatomical structure
